Organism: Homo sapiens
Source: Enrichr library Rare Diseases AutoRIF Gene Lists
Set type: genes associated with a disease
Resource: https://amp.pharm.mssm.edu/geneshot/

Genes (75):
- ABL1 (ABL proto-oncogene 1, non-receptor tyrosine kinase)
- ACVR2A (activin A receptor type 2A)
- ARPP21 (cAMP regulated phosphoprotein 21)
- ATG3 (autophagy related 3)
- ATR (ATR checkpoint kinase)
- BCL11A (BCL11 transcription factor A)
- BCR (BCR activator of RhoGEF and GTPase)
- BMP4 (bone morphogenetic protein 4)
- BOC (BOC cell adhesion associated, oncogene regulated)
- CACNA2D1 (calcium voltage-gated channel auxiliary subunit alpha2delta 1)
- CACNA2D3 (calcium voltage-gated channel auxiliary subunit alpha2delta 3)
- CCDC80 (coiled-coil domain containing 80)
- CD34 (CD34 molecule)
- CDC42 (cell division cycle 42)
- CDON (cell adhesion associated, oncogene regulated)
- CHAT (choline O-acetyltransferase)
- CHL1 (cell adhesion molecule L1 like)
- CIT (citron rho-interacting serine/threonine kinase)
- CLASP2 (cytoplasmic linker associated protein 2)
- CLDN1 (claudin 1)
- CLDN16 (claudin 16)
- CNTN4 (contactin 4)
- CNTN6 (contactin 6)
- DISP1 (dispatched RND transporter family member 1)
- DRD3 (dopamine receptor D3)
- EHMT1 (euchromatic histone lysine methyltransferase 1)
- EPHB3 (EPH receptor B3)
- FGF8 (fibroblast growth factor 8)
- FLT3 (fms related receptor tyrosine kinase 3)
- FOXA2 (forkhead box A2)
- FOXL2 (forkhead box L2)
- GAP43 (growth associated protein 43)
- GHRL (ghrelin and obestatin prepropeptide)
- GPI (glucose-6-phosphate isomerase)
- GSK3B (glycogen synthase kinase 3 beta)
- HAGH (hydroxyacylglutathione hydrolase)
- HHIP (hedgehog interacting protein)
- HRC (histidine rich calcium binding protein)
- INS (insulin)
- IRAK2 (interleukin 1 receptor associated kinase 2)
- KCNMB3 (potassium calcium-activated channel subfamily M regulatory beta subunit 3)
- KIN (Kin17 DNA and RNA binding protein)
- LRP2 (LDL receptor related protein 2)
- LSAMP (limbic system associated membrane protein)
- LSS (lanosterol synthase)
- MECP2 (methyl-CpG binding protein 2)
- MNX1 (motor neuron and pancreas homeobox 1)
- MSX2 (msh homeobox 2)
- NAA50 (N-alpha-acetyltransferase 50, NatE catalytic subunit)
- NKX2-5 (NK2 homeobox 5)
- NLGN1 (neuroligin 1)
- NSD1 (nuclear receptor binding SET domain protein 1)
- OTX2 (orthodenticle homeobox 2)
- OXTR (oxytocin receptor)
- PPARG (peroxisome proliferator activated receptor gamma)
- PTER (phosphotriesterase related)
- RAF1 (Raf-1 proto-oncogene, serine/threonine kinase)
- RUNX1 (RUNX family transcription factor 1)
- SHH (sonic hedgehog signaling molecule)
- SIX3 (SIX homeobox 3)
- SLC6A1 (solute carrier family 6 member 1)
- SLC6A11 (solute carrier family 6 member 11)
- SMO (smoothened, frizzled class receptor)
- TBL1XR1 (TBL1X/Y related 1)
- TGIF1 (TGFB induced factor homeobox 1)
- THADA (THADA armadillo repeat containing)
- TIGIT (T cell immunoreceptor with Ig and ITIM domains)
- VHL (von Hippel-Lindau tumor suppressor)
- WIF1 (Wnt inhibitory factor 1)
- WNT5A (Wnt family member 5A)
- ZBTB20 (zinc finger and BTB domain containing 20)
- ZDHHC23 (zDHHC palmitoyltransferase 23)
- ZFP36L2 (ZFP36 like 2 zinc finger CCCH-type)
- ZIC2 (Zic family zinc finger 2)
- ZNF80 (zinc finger protein 80)

Set: Chromosome 3 duplication syndrome
